Organism: Homo sapiens
Source: TransmiR v3, ChIP-seq

Level 1: binding at a predicted promoter (34):
hsa-mir-6513 hsa-mir-548al hsa-mir-12136 hsa-mir-4773-2 hsa-mir-621 hsa-mir-6810 hsa-mir-4750 hsa-mir-3976 hsa-mir-3978 hsa-mir-342 hsa-mir-4802 hsa-mir-4793 hsa-mir-3921 hsa-mir-422a hsa-mir-570 hsa-mir-1208 hsa-mir-4746 hsa-mir-6859-1 hsa-mir-1284 hsa-mir-6073 hsa-mir-7-3 hsa-mir-652 hsa-mir-4780 hsa-mir-6741 hsa-mir-4745
hsa-mir-4696 hsa-mir-3148 hsa-mir-4738 hsa-mir-6132 hsa-mir-3155a hsa-mir-5699 hsa-mir-7978 hsa-mir-7161 hsa-mir-4678

Level 2: binding at a promoter supported by high-throughput data (19):
- hsa-mir-647
- hsa-mir-1306
- hsa-mir-6834
- hsa-mir-3176
- hsa-mir-4485
- hsa-mir-6846
- hsa-mir-6758
- hsa-mir-943
- hsa-mir-937
- hsa-mir-1914
- hsa-mir-4714
- hsa-mir-6848
- hsa-mir-6873
- hsa-mir-6816
- hsa-mir-5587
- hsa-mir-3618
- hsa-mir-340
- hsa-mir-4781
- hsa-mir-3654

Transcription factor: ZNF644 (zinc finger protein 644)
